Organism: Homo sapiens
Source: miEAA, GO Annotations indirect mature

microRNAs (5):
hsa-miR-26b-5p, hsa-miR-423-3p, hsa-miR-1301-3p, hsa-miR-98-5p, hsa-miR-199a-3p

microRNA set: transcription factor TFIIK complex (GO:0070985)
